Organism: Gallus gallus
Source: Gene Ontology annotations
Aspect: biological process
Evidence codes: IBA biological aspect of ancestor; IEA electronic annotation

Genes annotated directly (4):
- CEP152 (centrosomal protein 152): involved in, IEA
- CEP63 (centrosomal protein 63): involved in, IBA
- DEUP1 (deuterosome assembly protein 1): involved in, IBA; IEA
- PLK4 (polo like kinase 4): involved in, IEA

GO term: de novo centriole assembly involved in multi-ciliated epithelial cell differentiation
Centriole assembly in which a centriole arises de novo by a process involving an electron-dense structure known as a deuterosome, rather than by duplication of an existing centriole, and occurring as part of multi-ciliated epithelial cell differentiation.
Identifier: GO:0098535
Synonyms: de novo centriole assembly via deuterosome
Parent terms: is a de novo centriole assembly; part of multi-ciliated epithelial cell differentiation
